CHLORPROGUANIL
Homo sapiens, Probes & Drugs

Targets (16):
- HTR2B (5-hydroxytryptamine receptor 2B): cellular pActivity 4.91
- HTR2C (5-hydroxytryptamine receptor 2C): biochemical pActivity 5.1
- ADRA2B (adrenoceptor alpha 2B): biochemical pActivity 5.0
- ADRA2A (adrenoceptor alpha 2A): biochemical pActivity 5.25
- DRD1 (dopamine receptor D1): biochemical pActivity 5.75
- HTR2A (5-hydroxytryptamine receptor 2A): cellular pActivity 5.44
- HTR1A (5-hydroxytryptamine receptor 1A): biochemical pActivity 5.42
- KCNH2 (potassium voltage-gated channel subfamily H member 2): biochemical pActivity 5.58
- SLC6A2 (solute carrier family 6 member 2): biochemical pActivity 5.54
- PDF (peptide deformylase, mitochondrial): inhibitor
- ADRA1A (adrenoceptor alpha 1A): biochemical pActivity 5.56; cellular pActivity 4.92
- CHRM2 (cholinergic receptor muscarinic 2): biochemical pActivity 4.53
- SLC6A4 (solute carrier family 6 member 4): biochemical pActivity 5.24
- ADRA2C (adrenoceptor alpha 2C): biochemical pActivity 5.05
- OPRM1 (opioid receptor mu 1): biochemical pActivity 4.95
- SLC6A3 (solute carrier family 6 member 3): biochemical pActivity 5.73
